ASTHMA AND ECZEMA
Homo sapiens, Enrichr library GWAS Catalog 2025

Set type: genes mapped to variants associated with a trait
Resource: https://www.ebi.ac.uk/gwas

Genes (10):
CRNN, GABRG3, HERC2, KIAA0232, KYNU, LCE5A, LRP1B, NXPH2, SLC45A2, TBC1D14
